M.dlpap
Caenorhabditis elegans, WormBase anatomy annotations

post-embryonic cell of pedigree M.dlpap, only present in male.

Identifier: WBbt:0007167
Parent terms: is a post-embryonic cell; is a male sex myoblast

Genes expressed here (4):
- cye-1 (G1/S-specific cyclin-E): WBPaper00005708
- dig-1 (Mesocentin): WBPaper00028377
- egl-15 (Myoblast growth factor receptor egl-15;receptor protein-tyrosine kinase): WBPaper00024207
- unc-73 (CRAL-TRIO domain-containing protein;DH domain-containing protein;Rho guanine nucleotide exchange factor 26;Triple functional domain protein): WBPaper00003027
